alopecia-mental retardation syndrome 1
Rattus norvegicus, Alliance of Genome Resources disease annotations

An alopecia-mental retardation syndrome that has material basis in homozygous mutation in the AHSG gene on chromosome 3q27.

Identifier: DOID:0080628
Synonyms: AHSG-RELATED CONDITION; alopecia-intellectual disability syndrome 1; AMR Syndrome; APMR1
Parent terms: is a autosomal recessive disease; is a alopecia-mental retardation syndrome
Evidence codes: IEA electronic annotation

Associated genes (1):
- Ahsg (alpha-2-HS-glycoprotein): implicated via orthology, IEA based on AHSG (Hsa)
